Organism: Homo sapiens
Source: Enrichr library DSigDB
Set type: genes related to a drug: targets, kinase assay hits, perturbation signatures and literature links
Resource: http://tanlab.ucdenver.edu/DSigDB/DSigDBv1.0/

Genes (17):
- ATXN2 (ataxin 2)
- FGFR1 (fibroblast growth factor receptor 1)
- FGFR2 (fibroblast growth factor receptor 2)
- FGFR3 (fibroblast growth factor receptor 3)
- FGFR4 (fibroblast growth factor receptor 4)
- FLT1 (fms related receptor tyrosine kinase 1)
- FLT4 (fms related receptor tyrosine kinase 4)
- IDH1 (isocitrate dehydrogenase (NADP(+)) 1)
- KDR (kinase insert domain receptor)
- MDM2 (MDM2 proto-oncogene)
- MDM4 (MDM4 regulator of p53)
- MITF (melanocyte inducing transcription factor)
- PDGFRA (platelet derived growth factor receptor alpha)
- PDGFRB (platelet derived growth factor receptor beta)
- SLC5A7 (solute carrier family 5 member 7)
- SRC (SRC proto-oncogene, non-receptor tyrosine kinase)
- YES1 (YES proto-oncogene 1, Src family tyrosine kinase)

Gene list: PD 173074 TTD 00010068
